# PMC6021240-oncotarget-09-27605-s009.xlsx-Sheet1-PPARG PPARG

Organism: Homo sapiens
Source: Enrichr library Rummagene transcription factors
Set type: gene sets mined from supplementary tables of open-access papers
Resource: https://rummagene.com/

Genes (63):
- DCXR (dicarbonyl and L-xylulose reductase)
- ACTG1 (actin gamma 1)
- TMEM97 (transmembrane protein 97)
- TGFBR3 (transforming growth factor beta receptor 3)
- JAG2 (jagged canonical Notch ligand 2)
- BAK1 (BCL2 antagonist/killer 1)
- BMP5 (bone morphogenetic protein 5)
- POLR2G (RNA polymerase II subunit G)
- MAL (mal, T cell differentiation protein (MAL blood group))
- NRCAM (neuronal cell adhesion molecule)
- ADH1B (alcohol dehydrogenase 1B (class I), beta polypeptide)
- PSMD7 (proteasome 26S subunit, non-ATPase 7)
- ATR (ATR checkpoint kinase)
- ACADS (acyl-CoA dehydrogenase short chain)
- COL5A1 (collagen type V alpha 1 chain)
- CIRSR (corepressor of RBPJ and splicing regulator)
- FSTL1 (follistatin like 1)
- MYL1 (myosin light chain 1)
- ALDOA (aldolase, fructose-bisphosphate A)
- CCL5 (C-C motif chemokine ligand 5)
- PIM1 (Pim-1 proto-oncogene, serine/threonine kinase)
- AMPH (amphiphysin)
- ACTN1 (actinin alpha 1)
- KIF11 (kinesin family member 11)
- OAS1 (2'-5'-oligoadenylate synthetase 1)
- CCP110 (centriolar coiled-coil protein 110)
- FGFR3 (fibroblast growth factor receptor 3)
- CFB (complement factor B)
- NOTCH2 (notch receptor 2)
- TOP2A (DNA topoisomerase II alpha)
- BRAF (B-Raf proto-oncogene, serine/threonine kinase)
- PDK1 (pyruvate dehydrogenase kinase 1)
- ACTN3 (actinin alpha 3)
- IMPA1 (inositol monophosphatase 1)
- CA1 (carbonic anhydrase 1)
- SLC27A2 (solute carrier family 27 member 2)
- CADM3 (cell adhesion molecule 3)
- ACOX1 (acyl-CoA oxidase 1)
- ADH1C (alcohol dehydrogenase 1C (class I), gamma polypeptide)
- COPB2 (coat protein complex I subunit beta 2)
- TGFB1 (transforming growth factor beta 1)
- AKT2 (AKT serine/threonine kinase 2)
- ANAPC10 (anaphase promoting complex subunit 10)
- ABLIM2 (actin binding LIM protein family member 2)
- NDUFS2 (NADH:ubiquinone oxidoreductase core subunit S2)
- MDM2 (MDM2 proto-oncogene)
- AKT3 (AKT serine/threonine kinase 3)
- ACSL3 (acyl-CoA synthetase long chain family member 3)
- TXNRD1 (thioredoxin reductase 1)
- ADH1A (alcohol dehydrogenase 1A (class I), alpha polypeptide)
- CD44 (CD44 molecule (IN blood group))
- CD19 (CD19 molecule)
- STAT1 (signal transducer and activator of transcription 1)
- DFFA (DNA fragmentation factor subunit alpha)
- CCL2 (C-C motif chemokine ligand 2)
- FECH (ferrochelatase)
- ADCY3 (adenylate cyclase 3)
- ACADL (acyl-CoA dehydrogenase long chain)
- CALR (calreticulin)
- PARN (poly(A)-specific ribonuclease)
- SPRY2 (sprouty RTK signaling antagonist 2)
- GRB2 (growth factor receptor bound protein 2)
- CANX (calnexin)

Study: PMC6021240
